Organism: Homo sapiens
Source: Harmonizome dataset GO Biological Process Annotations 2025
Set type: biological process
Association: gene-biological process associations from curated gene annotations
Measurement: association by literature curation

Genes (26):
ACTA2, ADAM7, BFSP1, BMP4, BMP5, BMP6, CDH2, CDK6, CLDN3, DACT2, DLL1, EXPH5, GRHL2, PAX6, PKHD1, POF1B, RAB25, RILPL1, RILPL2, ROS1, SIPA1L3, SIX3, TMEM79, WNT5B, WNT7A,
WNT7B

Gene set: epithelial cell development
The process whose specific outcome is the progression of an epithelial cell over time, from its formation to the mature structure. An epithelial cell is a cell usually found in a two-dimensional sheet with a free surface. (Gene Ontology, GO_0002064)
Link: http://amigo.geneontology.org/amigo/term/GO:0002064
